GO term: mitotic spindle elongation
Species: Homo sapiens
Database: Gene Ontology annotations
Description: The cell cycle process in which the distance is lengthened between poles of the mitotic spindle. Mitotic spindle elongation begins during mitotic prophase and ends during mitotic anaphase B.
Identifier: GO:0000022
Synonyms: spindle elongation during mitosis
Parent terms: is a spindle elongation; is a mitotic cell cycle process; part of mitotic sister chromatid segregation; part of mitotic spindle organization
Child terms with annotated genes: mitotic spindle midzone assembly (11)
Aspect: biological process
Evidence codes: TAS traceable author statement

Genes annotated directly (2):
- PRC1 (protein regulator of cytokinesis 1): involved in, TAS PMID:9885575
- KIF23 (kinesin family member 23): involved in, TAS PMID:1406973

Further genes annotated to more specific terms (9):
- AURKC (aurora kinase C)
- RACGAP1 (Rac GTPase activating protein 1)
- AURKB (aurora kinase B)
- MAP10 (microtubule associated protein 10)
- BIRC5 (baculoviral IAP repeat containing 5)
- KIF4A (kinesin family member 4A)
- INCENP (inner centromere protein)
- KIF4B (kinesin family member 4B)
- CDCA8 (cell division cycle associated 8)
